Gene set: convulsions
Species: Homo sapiens
Database: Enrichr library OMIM Expanded
Set type: genes associated with a disease
Resource: http://www.omim.org/downloads

Genes (90):
ADCY1 ADCY2 ADCY5 ADGRV1 ADORA2A ADRB2 AHR AIP AKAP13 APC ARHGEF4 ARNT AXIN2 BFIS4 BUB1 CAV1 CAV3 CCND1 CDK1 CDX2 CEBPA CGA CREB1 CREBBP CRHR1
CSNK2A1 CSNK2A2 CTBP1 CTNNB1 CXCR2 DRD1 DRD2 EGFR EP300 FEB1 FEB10 FEB5 FEB6 FEB7 FEB9 FOS FUS GABRG2 GIPC1 GNAI2 GNAQ GNAS GTF2B HCN2 HDAC2
HMGA2 HNF1A HNF1B HNF4A HSP90AA1 IGF1R IQGAP1 JAK1 JAK2 KPNA2 LHB LHCGR MEN1 NCOR2 NFKB1 NHERF1 NR2F1 OPRD1 PIK3R1 PLAG1 POU2F1 PPARA PPP2CA PRKACA PRRT2
PTGIR PTK2 PTPN13 PTPRK PTPRU RELA RGS18 SCN1A SMAD1 STAT3 TFAP2A THRA TSHB TSHR VIPR1
